Organism: Gallus gallus
Source: Gene Ontology annotations
Aspect: molecular function
Evidence codes: IEA electronic annotation; ISS sequence or structural similarity

Genes annotated directly (2):
- PPP2CA (protein phosphatase 2 catalytic subunit alpha): enables, IEA
- PPP2CB (protein phosphatase 2 catalytic subunit beta): enables, ISS

GO term: RNA polymerase II CTD heptapeptide repeat S7 phosphatase activity
Catalysis of the reaction: RNA polymerase II large subunit CTD heptapeptide repeat--phospho-L-serine (consensus YSPTSPS)(position 7) + H2O = RNA polymerase II large subunit + phosphate.
Identifier: GO:0180008
Synonyms: RNA polymerase II C-terminal domain S7 phosphatase activity
Parent terms: is a RNA polymerase II CTD heptapeptide repeat phosphatase activity
